# REGULATION OF GENE EXPRESSION AND MRNA PROCESSING

Organism: Homo sapiens
Source: Enrichr library CM4AI U2OS Protein Localization Assemblies
Set type: subunits of a protein complex or assembly
Resource: https://cm4ai.org/

Genes (11):
DCP2, FOXK2, CDK9, POLE2, TCEANC2, PAF1, CEBPZ, BOD1L1, FOXK1, CLEC16A, ZNF638
